# hydrolase activity, acting on acid anhydrides, in phosphorus-containing anhydrides

Organism: Macaca mulatta
Source: Gene Ontology annotations
Aspect: molecular function
Further genes annotated only to more specific terms: 710
Evidence codes: IBA biological aspect of ancestor; IEA electronic annotation

Catalysis of the hydrolysis of any acid anhydride which contains phosphorus.

Genes annotated directly (1):
- FITM1 (fat storage inducing transmembrane protein 1): enables, IBA

Genes annotated directly: enables, IEA (12):
- BLM (BLM RecQ like helicase)
- BRIP1 (BRCA1 interacting helicase 1)
- DDX11 (DEAD/H-box helicase 11)
- DHX29 (DExH-box helicase 29)
- ERCC2 (ERCC excision repair 2, TFIIH core complex helicase subunit)
- HLTF (helicase like transcription factor)
- NUDT1 (nudix hydrolase 1)
- NUDT14 (nudix hydrolase 14)
- NUDT19 (nudix hydrolase 19)
- NUDT7 (nudix hydrolase 7)
- RTEL1 (regulator of telomere elongation helicase 1)
- TDRD12 (tudor domain containing 12)

Identifier: GO:0016818
Parent terms: is a hydrolase activity, acting on acid anhydrides
Child terms with annotated genes: pyrophosphatase activity (718); cyclic-GMP-AMP hydrolase activity (2); N6-methyl-(d)ATP hydrolase activity (1); O6-methyl-dGTP hydrolase activity (1)
